GO term: gene conversion
Species: Schizosaccharomyces pombe
Database: Gene Ontology annotations
Description: A DNA recombination process that results in the unidirectional transfer of genetic material from a donor sequence to a highly homologous acceptor. The resulting acceptor sequence is identical to that of the donor.
Identifier: GO:0035822
Parent terms: is a homologous recombination
Child terms with annotated genes: meiotic gene conversion (2); gene conversion at mating-type locus (16)
Aspect: biological process
Evidence codes: IEA electronic annotation

Genes annotated directly (1):
- msh2 (DNA mismatch repair protein): involved in, IEA

Further genes annotated to more specific terms (16):
swi2 swi5 rad16 swi1 pol1 msh3 rad52 sap1 rad50 dmc1 swi3 swi6 pxd1 ctp1 rad54 swi10
